neuromuscular process
Gallus gallus, Gene Ontology annotations

Any process pertaining to the functions of the nervous and muscular systems of an organism.

Identifier: GO:0050905
Synonyms: neuromotor process; neuromuscular physiological process
Parent terms: is a nervous system process
Child terms with annotated genes: startle response (4); musculoskeletal movement (16); neuromuscular process controlling posture (1); neuromuscular process controlling balance (8)
Aspect: biological process
Evidence codes: IBA biological aspect of ancestor; IEA electronic annotation; ISS sequence or structural similarity

Genes annotated directly (2):
- AGTPBP1 (ATP/GTP binding protein 1): involved in, ISS
- OPA3 (optic atrophy 3 (autosomal recessive, with chorea and spastic paraplegia)): involved in, IBA

Genes annotated directly: involved in, IEA (9):
- CHRNA1 (cholinergic receptor nicotinic alpha 1 subunit)
- CNTNAP1 (contactin associated protein 1)
- HOXA1 (homeobox A1)
- KCNA1 (potassium voltage-gated channel subfamily A member 1)
- KCNAB2 (potassium voltage-gated channel subfamily A regulatory beta subunit 2)
- KCNQ1 (potassium voltage-gated channel subfamily Q member 1)
- MYCBP2 (MYC binding protein 2, E3 ubiquitin protein ligase)
- STRA6 (stimulated by retinoic acid 6)
- UBA5 (ubiquitin like modifier activating enzyme 5)

Further genes annotated to more specific terms (25):
- MYO7A (myosin VIIA)
- PAFAH1B1 (platelet activating factor acetylhydrolase 1b regulatory subunit 1)
- LOC107050760
- NPR2 (natriuretic peptide receptor 2)
- TCAP (titin-cap)
- PCDH15 (protocadherin related 15)
- TNNI2 (troponin I2, fast skeletal type)
- CHRND (cholinergic receptor nicotinic delta subunit)
- LOC121110414 (corticoliberin-like)
- STAC (SH3 and cysteine rich domain)
- CHRNG (cholinergic receptor nicotinic gamma subunit)
- USH1C (USH1 protein network component harmonin)
- USH1G (USH1 protein network component sans)
- TNNC1 (troponin C1, slow skeletal and cardiac type)
- CDH23 (cadherin related 23)
- VTI1A (vesicle transport through interaction with t-SNAREs 1A)
- TNNT3 (troponin T3, fast skeletal type)
- MAP1A (microtubule associated protein 1A)
- GLRB (glycine receptor beta)
- SYNM (synemin)
- TNNC2 (troponin C2, fast skeletal type)
- CLRN1 (clarin 1)
- VPS35 (VPS35 retromer complex component)
- MB (myoglobin)
- TNNI3 (troponin I type 3 (cardiac))
